postsynaptic intermediate filament cytoskeleton
Gallus gallus, Gene Ontology annotations

The intermediate filament cytoskeleton that is part of a postsynapse.

Identifier: GO:0099160
Parent terms: is a intermediate filament cytoskeleton; is a postsynaptic cytoskeleton
Aspect: cellular component
Evidence codes: IBA biological aspect of ancestor; IEA electronic annotation

Genes annotated directly (4):
- NEFH (neurofilament heavy polypeptide): is active in, IEA
- A0A8V0ZNK1: is active in, IBA
- NEFL (neurofilament, light polypeptide): is active in, IBA; IEA
- NEFM (neurofilament, medium polypeptide): is active in, IBA
